Organism: Caenorhabditis elegans
Source: Alliance of Genome Resources disease annotations
Evidence codes: IEA electronic annotation

Associated genes (2):
- sulp-7 (SLC26A/SulP transporter domain-containing protein;STAS domain-containing protein): implicated via orthology, IEA based on SLC26A4 (Hsa)
- sulp-8 (STAS domain-containing protein): implicated via orthology, IEA based on SLC26A4 (Hsa)

Further genes annotated to more specific terms (28):
cah-3, cah-5, cah-6, ctl-1, ctl-2, ctl-3, daf-12, daf-2, dcr-1, F56A4.3, F56A4.4, fkb-2, fshr-1, gst-1, gst-10, gst-23, gst-25, gst-41, mthf-1, nhr-48, pat-3, ptpn-22, sex-1, slc-25A42, srp-2,
srp-8, unc-104, Y45G12C.3

Disease: goiter
A thyroid gland disease that involves an abnormal enlargement of the thyroid gland.
Identifier: DOID:12176
Synonyms: goiters; goitre
Parent terms: is a thyroid gland disease
Child terms with annotated genes: Graves' disease (27); nodular goiter (3)
